Organism: Homo sapiens
Source: miEAA, miRTarBase mature

microRNAs (20):
hsa-miR-1-5p, hsa-miR-1322, hsa-miR-2681-5p, hsa-miR-3185, hsa-miR-3665, hsa-miR-4446-5p, hsa-miR-454-5p, hsa-miR-4755-5p, hsa-miR-485-3p, hsa-miR-5006-3p, hsa-miR-539-3p, hsa-miR-5581-3p, hsa-miR-5584-5p, hsa-miR-6512-5p, hsa-miR-657, hsa-miR-6750-5p, hsa-miR-6822-5p, hsa-miR-6872-3p, hsa-miR-6883-3p, hsa-miR-9500

microRNA set: UCHL5
